Organism: Mus musculus
Source: miEAA, GO Annotations indirect mature

microRNAs (2):
- mmu-let-7b-5p
- mmu-miR-340-5p

microRNA set: protein-pyridoxal-5-phosphate linkage (GO:0018352)
